microRNA set: mir-9
Organism: Homo sapiens
Source: miEAA, miRBase Family precursor

microRNAs (3):
hsa-mir-9-1, hsa-mir-9-3, hsa-mir-9-2
